chi2
Homo sapiens, Harmonizome dataset GeneRIF Biological Term Annotations

Set type: biological term
Association: gene-biological term associations from literature-supported statements describing functions of genes
Measurement: association by literature curation

Genes (19):
- AGTR1 (angiotensin II receptor type 1)
- APOB (apolipoprotein B)
- BTN2A1 (butyrophilin subfamily 2 member A1)
- GJB2 (gap junction protein beta 2)
- GSTM1 (glutathione S-transferase mu 1)
- GSTP1 (glutathione S-transferase pi 1)
- HLA-C (major histocompatibility complex, class I, C)
- HTR2A (5-hydroxytryptamine receptor 2A)
- IL1B (interleukin 1 beta)
- IL4 (interleukin 4)
- LOXL2 (lysyl oxidase like 2)
- MMP9 (matrix metallopeptidase 9)
- NR4A2 (nuclear receptor subfamily 4 group A member 2)
- PTPN22 (protein tyrosine phosphatase non-receptor type 22)
- RTN4 (reticulon 4)
- SLC6A4 (solute carrier family 6 member 4)
- SOD2 (superoxide dismutase 2)
- TLR2 (toll like receptor 2)
- XRCC1 (X-ray repair cross complementing 1)
